regulation of leukocyte degranulation
Homo sapiens, Harmonizome dataset GO Biological Process Annotations 2015

Any process that modulates the frequency, rate, or extent of leukocyte degranulation. (Gene Ontology, GO_0043300)

Link: http://amigo.geneontology.org/amigo/term/GO:0043300
Set type: biological process

Genes (34):
- ABR (ABR activator of RhoGEF and GTPase)
- ADORA2B (adenosine A2b receptor)
- ADORA3 (adenosine A3 receptor)
- AP1G1 (adaptor related protein complex 1 subunit gamma 1)
- BCR (BCR activator of RhoGEF and GTPase)
- CCR2 (C-C motif chemokine receptor 2)
- CD300A (CD300a molecule)
- CRHR1 (corticotropin releasing hormone receptor 1)
- F2RL1 (F2R like trypsin receptor 1)
- FCER1A (Fc epsilon receptor Ia)
- FCER1G (Fc epsilon receptor Ig)
- FER (FER tyrosine kinase)
- FERRY3 (FERRY endosomal RAB5 effector complex subunit 3)
- FES (FES proto-oncogene, tyrosine kinase)
- FGR (FGR proto-oncogene, Src family tyrosine kinase)
- FOXF1 (forkhead box F1)
- GAB2 (GRB2 associated binding protein 2)
- HMOX1 (heme oxygenase 1)
- IL13 (interleukin 13)
- LAMP1 (lysosome associated membrane protein 1)
- LYN (LYN proto-oncogene, Src family tyrosine kinase)
- MS4A2 (membrane spanning 4-domains A2)
- PDPK1 (3-phosphoinositide dependent protein kinase 1)
- RABGEF1 (RAB guanine nucleotide exchange factor 1)
- SNX4 (sorting nexin 4)
- SNX6 (sorting nexin 6)
- STX4 (syntaxin 4)
- STXBP2 (syntaxin binding protein 2)
- SYK (spleen associated tyrosine kinase)
- UNC13D (unc-13 homolog D)
- VAMP2 (vesicle associated membrane protein 2)
- VAMP3 (vesicle associated membrane protein 3)
- VAMP7 (vesicle associated membrane protein 7)
- VAMP8 (vesicle associated membrane protein 8)
